# ZHX3 human tf ARCHS4 coexpression

Organism: Homo sapiens
Source: Enrichr library ARCHS4 TFs Coexp
Set type: genes whose expression correlates most with the named gene across public RNA-seq samples
Resource: http://amp.pharm.mssm.edu/archs4

Genes (299):
FLNC SCARA3 SLC6A17 RTN4 SPARCL1 KANK2 CENPB ATP9A KCNMA1 TPPP LAMC1 KDM1B GPRC5B ADGRA2 SETD7 TUBB8P7 TEAD1 ZP3 NUMA1 PTPN11 TEF CRYAB CERCAM PPRC1 FBN1
ARHGEF12 LRP1 PROSER1 MAP1A KLF9 TUBB8B THRA SKI TRIO ADD1 TRAM2 DCAF6 AMOTL1 C6orf89 RASGRF1 ZP4 HIPK2 ATP2A2 SHISA4 MXRA7 SUPT20HL2 CARNS1 PITRM1 CAMSAP2 PARVA
JCAD CMTM4 SPTAN1 PADI6 SH2D4A KCNH1 ASTL TPM2 SORT1 SH3PXD2A TMEM63B SPTBN4 CLIP2 SORBS3 NBR1 EHD2 TP53INP2 REC114 PDGFRB TOM1L2 RUSC2 ZC3H7B KCNA2 HECTD4 NFIX
BACE1 H1-8 CNTNAP1 LTBP2 USP2 EPN2 AGPAT3 ZER1 MAP4 SOCS7 ZP2 KLC2 EIF4E1B KIF13A SNED1 LAMA2 TNS2 TIMP2 SLC41A1 ZBTB4 KCNT1 MAST2 NLRP9 SIK2 GEMIN5
DMPK UNC13C PKD1 RP11-723O4.6 PCDHGB5 TECTA TBC1D9B LYNX1 PLEKHB1 ENTREP1 LPAR1 TUBB7P PDE4DIP APP DNAJB2 PSD3 HTRA1 NDRG2 ADAD1 IL17D HCN2 PPP1R13B TSPAN9 NLRP13 NEO1
BCL2L2 DKK3 TLN2 PHLDB1 AK5 GPR39 KPNA7 ZFYVE9 HEG1 COL16A1 ARHGAP35 MRAS TEX2 PI4KA TENT4A ARHGAP23 ATRN SASH1 GDF9 MPRIP MKRN6P ACTL8 BSN ZAR1L MTSS2
CSRP1 ASPNAT EVC PCDHGA12 LMO7 ABCA2 MTURN DST KALRN SLC25A23 MAPKBP1 SPOCK1 USP35 EBLN1 DLST RAB11FIP5 ATP1A2 PACS2 CAMTA2 GABBR1 KIF1C ZP1 FAM168B VPS13D SPTBN1
GPC1 DIP2C SORBS1 ATP2B4 ARB2BP TUBB8P10 TUBB8 ATN1 SNTA1 MICAL2 PCDHGC5 PCDHGC3 NLRP5 DAAM2 KCNJ9 LAMB2 SEPTIN8 IPO8 NCS1 NFIC AHCYL1 SLC38A8 TAOK2 KIF1B DDR2
MGAT5B KCNK9 PIP4K2B PRUNE2 LIMA1 NR3C2 HSPB8 ACCSL TUBBP5 SAMD4A NCDN RPS6KA2 FAM220A ZAR1 TPRXL IRAG1 TCL1A GAS6 EPB41L2 CEP170B TUBB8P6 NDST1 TUBB8P8 ATP2B2 TET3
WFS1 TUBB8P9 NFE2L1 BTG4 PIP5K1C CDC42BPB CIT SPIRE1 FAM168A ARHGEF25 MXRA8 ABL1 ARNT2 ADORA1 ZNF840P DYNC1H1 NXPH3 TANC2 ANGPTL2 DAB2IP ARHGEF17 NACC2 C11orf40 COL6A1 PRKACA
PTPN21 PINK1 KCNJ10 TRIP12 CCNB3 DNMT1 KIAA1549L ZCCHC24 MYO1C MICAL3 IL6ST SPEG MRC2 PTPRM MTCL2 PABPN1L DMRTB1 SGCD DLG4 TMTC1 AGAP1 CAVIN1 DCTN1 CYTH3 FYCO1
FMNL2 ZBTB47 EZHIP MTMR3 SYNPO PRKCE PPP2R2C CLSTN1 AP2A1 YWHAG AMBRA1 RAB5B SNPH PTGDS CTIF NLRP4 AKAP1 ZCCHC14 COL6A2 HDLBP PLXNB3 GBF1 EEF1A2 WDFY3
